Organism: Mus musculus
Source: Gene Ontology annotations
Aspect: biological process
Evidence codes: IBA biological aspect of ancestor; IEA electronic annotation; ISO sequence orthology; ISS sequence or structural similarity

Genes annotated directly (4):
- Nmnat1 (nicotinamide nucleotide adenylyltransferase 1): involved in, ISS; IEA; ISO
- Parp1 (poly (ADP-ribose) polymerase family, member 1): involved in, ISS; ISO
- Nudt5 (nudix hydrolase 5): involved in, IEA; ISO
- Parg (poly (ADP-ribose) glycohydrolase): involved in, ISS; IBA; ISO

GO term: ATP generation from poly-ADP-D-ribose
The process of generating ATP in the nucleus from poly-ADP-D-ribose. Nuclear ATP generation is required for extensive chromatin remodeling events that are energy-consuming.
Identifier: GO:1990966
Parent terms: is a macromolecule metabolic process; is a ATP metabolic process
